Organism: Homo sapiens
Source: Enrichr library UK Biobank GWAS v1
Set type: genes mapped to variants associated with a trait
Resource: https://www.ukbiobank.ac.uk/tag/gwas/

Genes (12):
MDFIC, PRKD1, PTPRJ, BNC2, ZNF19, GRAMD2B, SEMA6D, PHF2, TCF4, PMFBP1, OR9I1, MARVELD3

Set: Able to confide 2110
